facial nerve structural organization
Homo sapiens, Gene Ontology annotations

The process that contributes to the act of creating the structural organization of the facial nerve. This process pertains to the physical shaping of a rudimentary structure. This sensory and motor nerve supplies the muscles of facial expression and the expression and taste at the anterior two-thirds of the tongue. The principal branches are the superficial ophthalmic, buccal, palatine and hyomandibular. The main trunk synapses within pterygopalatine ganglion in the parotid gland and this ganglion then gives of nerve branches which supply the lacrimal gland and the mucous secreting glands of the nasal and oral cavities.

Identifier: GO:0021612
Synonyms: facial nerve structural organisation
Parent terms: is a cranial nerve structural organization; part of facial nerve morphogenesis
Aspect: biological process
Evidence codes: IEA electronic annotation; ISS sequence or structural similarity

Genes annotated directly (7):
- EGR2 (early growth response 2): involved in, ISS; IEA
- NRP1 (neuropilin 1): involved in, ISS; IEA
- NRP2 (neuropilin 2): involved in, ISS (results in morphogenesis of branchiomotor neuron); IEA
- PLXNA3 (plexin A3): involved in, ISS (results in morphogenesis of branchiomotor neuron); ISS; IEA
- PLXNA4 (plexin A4): involved in, ISS (results in morphogenesis of branchiomotor neuron; results in morphogenesis of visceromotor neuron); IEA
- SEMA3A (semaphorin 3A): involved in, ISS (results in morphogenesis of branchiomotor neuron; results in morphogenesis of visceromotor neuron)
- SEMA3F (semaphorin 3F): involved in, ISS; IEA
